# bilirubin metabolic disorder

Organism: Xenopus laevis
Source: Alliance of Genome Resources disease annotations
Evidence codes: IEA electronic annotation

An inherited metabolic disorder that involves elevated levels of bilirubin resulting from disruption of bilirubin metabolism.

Associated genes (14):
- abcc2.L (ATP binding cassette subfamily C member 2 L homeolog): implicated via orthology, IEA based on ABCC2 (Hsa)
- adipoq.L (adiponectin, C1Q and collagen domain containing L homeolog): marker via orthology, IEA based on ADIPOQ (Hsa)
- adipoq.S (adiponectin, C1Q and collagen domain containing S homeolog): marker via orthology, IEA based on ADIPOQ (Hsa)
- blvra.L (biliverdin reductase A L homeolog): implicated via orthology, IEA based on BLVRA (Hsa)
- g6pd.L (glucose-6-phosphate dehydrogenase L homeolog): implicated via orthology, IEA based on G6PD (Hsa)
- g6pd.S (glucose-6-phosphate dehydrogenase S homeolog): implicated via orthology, IEA based on G6PD (Hsa)
- hgf.L (hepatocyte growth factor L homeolog): implicated via orthology, IEA based on HGF (Hsa)
- hgf.S (hepatocyte growth factor S homeolog): implicated via orthology, IEA based on HGF (Hsa)
- rbp4.L (retinol binding protein 4 L homeolog): marker via orthology, IEA based on RBP4 (Hsa)
- rbp4.S (retinol binding protein 4 S homeolog): marker via orthology, IEA based on RBP4 (Hsa)
- slco1b3.L (solute carrier organic anion transporter family member 1B3 L homeolog): implicated via orthology, IEA based on SLCO1B3 (Hsa)
- slco1b3.S (solute carrier organic anion transporter family member 1B3 S homeolog): implicated via orthology, IEA based on SLCO1B3 (Hsa)
- sod2.L (superoxide dismutase 2 L homeolog): implicated via orthology, IEA based on SOD2 (Hsa)
- sod2.S (superoxide dismutase 2 S homeolog): implicated via orthology, IEA based on SOD2 (Hsa)

Further genes annotated to more specific terms (8):
epb42.S, slc4a1.S, epb42.L, slc4a1.L, ank1.L, sptb.L, ank1.S, vps33b.L

Identifier: DOID:2741
Synonyms: bilirubinemia; bilirubinemias; hyperbilirubinaemia; hyperbilirubinemia; hyperbilirubinemias
Parent terms: is a inherited metabolic disorder; is a Pathologic Processes
Child terms with annotated genes: Neonatal Hyperbilirubinemia (3); Jaundice (8); Hereditary Hyperbilirubinemia (1)
